Phenotype: normal protein localization to prospore membrane
Species: Schizosaccharomyces pombe
Database: PomBase single-locus phenotype annotations
Description: A transport phenotype in which protein localization to the prospore membrane is normal (i.e. indistinguishable from wild type).
Identifier: FYPO:0003845
Synonyms: normal protein localisation to prospore membrane; normal protein localization to forespore membrane
Parent terms: is a normal cellular process

Genes whose perturbation gives this phenotype (13):
- erp2 (COPII-coated vesicle-associated protein Erp2/3/4): erp2delta (deletion, microscopy) PMID:24727291
- erp5 (COPII-coated vesicle-associated protein Erp5/Erp6): erp5delta (deletion, microscopy) PMID:24727291
- fab1 (1-phosphatidylinositol-3-phosphate 5-kinase Fab1): fab1delta (deletion, microscopy) PMID:17951524
- meu14 (sporulation specific PIL domain protein Meu14): meu14delta (deletion, microscopy) PMID:20123972
- mug27 (protein kinase Mug27/Slk1): mug27delta (deletion, microscopy) PMID:18562696
- mug28 (RNA-binding protein Mug28, implicated in mRNA processing): mug28delta (deletion, microscopy) PMID:20410137
- spn2 (septin spn2): spn2delta (deletion, microscopy) PMID:20123972
- spn5 (meiotic septin Spn5): spn5delta (deletion, microscopy) PMID:20123972
- spn6 (septin Spn6): spn6delta (deletion, microscopy) PMID:20123972
- spn7 (meiotic septin Spn7): spn7delta (deletion, microscopy) PMID:20123972
- spo15 (mitotic and meiotic spindle pole body protein, gamma tubulin complex linker-related Spo15): spo15delta (deletion, microscopy) PMID:12759375; spo15delta (deletion, microscopy) PMID:21832151; spo15delta (deletion, microscopy) PMID:20826461
- spo3 (sporulation protein Spo3): spo3delta (deletion, microscopy) PMID:12759375; spo3delta (deletion, microscopy) PMID:20826461; spo3-KC51 (partial_amino_acid_deletion, Not assayed or wild type, microscopy) PMID:11739793
- syb1 (synaptobrevin family receptor): syb1-C98R (amino_acid_mutation, Knockdown, microscopy) PMID:23709180
